Organism: Xenopus laevis
Source: Alliance of Genome Resources disease annotations
Evidence codes: IEA electronic annotation

Associated genes (1):
- kif1c.S (kinesin family member 1C S homeolog): implicated via orthology, IEA based on KIF1C (Hsa)

Disease: spastic ataxia 2
A spastic ataxia that is characterized by cerebellar ataxia, spasticity and peripheral neuropathy in the first two decades of life, has material basis in homozygous mutation in the KIF1C gene on chromosome 17p13.
Identifier: DOID:0050941
Synonyms: spastic ataxia 2, autosomal recessive; SPAX2
Parent terms: is a autosomal recessive disease; is a spastic ataxia; is a hereditary spastic paraplegia
